HEC50B
Homo sapiens, Harmonizome dataset CCLE Cell Line Gene Mutation Profiles

cell line derived from endometrium (Cancer Cell Line Encyclopedia)

Set type: cell line
Association: gene-cell line associations by mutation of gene in cell line
Measurement: gene mutation by hybrid capture sequencing

Genes (131):
AAK1 KTN1 FGF19 GUCY2C VPS13B CSMD3 RECQL4 STRADB CAMK2A MEF2A CACNB2 NCOA3 BCL3 PTPRC FBN1 PLCB2 PDE4DIP APAF1 SACS MAF ADGRG4 SMG1 KLK7 CEP43 ASPH
GSDME MAP3K14 VEGFC CNTN6 IL1RAP LAMA1 RIOK3 MAP3K1 THBS3 TRIM33 OBSCN PRKDC SGK2 EPHA6 FLNA ERC1 MAP3K21 PHOX2B FLI1 ITGB4 FANCI STK24 RNASEL STAT6 DGKB
NR1H3 MAPK14 NR1H2 APC AR PPM1E BMX ILK ETV6 GRIA3 PPARD MYT1 BIRC2 TET2 AKT1 DACH1 CSNK1D ROS1 RIF1 NF1 CATSPERB TEC UBE2O FN1 CDK11B
NFIA HNRNPH1 CCND1 DAXX TIAM1 BLNK RPS6KA5 CHIC2 FOXP1 KAT6B MAPKBP1 PARP1 CSPG4 PAX3 STK3 ROBO2 CLTCL1 STK25 ITGA10 RBM15 ADAM28 TNNI3K MYLK HNF1A PRKCB
AKAP12 KRAS MAML3 HIF1A PDGFRA TLK1 PIK3C2G LRRK1 NCAM1 TTN FMO4 MMP1 MAFB TMEM123 STAT5A AKAP9 POMK MGA NEK3 CTBP2 HSP90B1 PRKAA2 TAOK3 HSPB1 NUP214
EGFR ZNF497 URB2 PGR EIF2B5 AFF1
